Organism: Homo sapiens
Source: Enrichr library BioPlex 2017
Set type: proteins that physically interact with the named protein or belong to its complex
Resource: http://bioplex.hms.harvard.edu/

Genes (21):
- ABCG8 (ATP binding cassette subfamily G member 8)
- ACVR1 (activin A receptor type 1)
- ARMH4 (armadillo like helical domain containing 4)
- ARRDC3 (arrestin domain containing 3)
- CD4 (CD4 molecule)
- CD83 (CD83 molecule)
- DAAM2 (dishevelled associated activator of morphogenesis 2)
- FAM8A1 (family with sequence similarity 8 member A1)
- IFNGR1 (interferon gamma receptor 1)
- IL2RG (interleukin 2 receptor subunit gamma)
- LITAF (lipopolysaccharide induced TNF factor)
- LRRIQ1 (leucine rich repeats and IQ motif containing 1)
- LTBR (lymphotoxin beta receptor)
- MRAP2 (melanocortin 2 receptor accessory protein 2)
- RUSF1 (RUS family member 1)
- SLC1A1 (solute carrier family 1 member 1)
- TM4SF18 (transmembrane 4 L six family member 18)
- TMX1 (thioredoxin related transmembrane protein 1)
- TNFRSF10A (TNF receptor superfamily member 10a)
- TPCN2 (two pore segment channel 2)
- TSPAN3 (tetraspanin 3)

Gene set: CD320
